GO term: cAMP-dependent protein kinase complex
Species: Danio rerio
Database: Gene Ontology annotations
Description: An enzyme complex, composed of regulatory and catalytic subunits, that catalyzes protein phosphorylation. Inactive forms of the enzyme have two regulatory chains and two catalytic chains; activation by cAMP produces two active catalytic monomers and a regulatory dimer.
Identifier: GO:0005952
Synonyms: 3',5' cAMP-dependent protein kinase complex; 3',5'-cAMP-dependent protein kinase complex; adenosine 3',5'-cyclophosphate-dependent protein kinase complex; cyclic AMP-dependent protein kinase complex
Parent terms: is a intracellular protein-containing complex; is a serine/threonine protein kinase complex
Aspect: cellular component
Evidence codes: IBA biological aspect of ancestor; IEA electronic annotation

Genes annotated directly (7):
- akap14 (A-kinase anchoring protein 14): part of, IBA
- prkacaa (protein kinase, cAMP-dependent, catalytic, alpha, genome duplicate a): part of, IBA
- prkar1aa (protein kinase, cAMP-dependent, regulatory, type I, alpha (tissue specific extinguisher 1) a): part of, IEA; IBA
- prkar1b (protein kinase, cAMP-dependent, regulatory, type I, beta): part of, IEA
- prkar2aa (protein kinase, cAMP-dependent, regulatory, type II, alpha A): part of, IEA; IBA
- prkar2b (protein kinase, cAMP-dependent, regulatory, type II, beta): part of, IEA; IBA
- prkx (protein kinase X-linked): part of, IBA
